Organism: Homo sapiens
Source: ChEA3 tissue library, colon
Content: genes co-expressed with the factor in samples of this tissue

Co-expressed genes (300):
SOX2, SYT4, KIF1A, MAGEL2, CHGA, NEUROG3, POU3F2, VANGL2, CELF3, ADGRA1, KIF5C, TUBB2B, TAGLN3, ZIC1, NSG2, CRMP1, BTBD17, EFNB3, C6orf118, IGFBPL1, HES6, IRX1, RIMBP2, FAM181A, SCRT1,
CCDC184, PHF21B, RCOR2, SCRT2, SLIT1, SOX3, NEUROD4, LRRN1, PLPPR3, GDAP1L1, FNDC5, CACNG7, TMEM151B, SEMA5B, DLL3, STMN2, HES5, DCX, CRABP1, SLC32A1, IGDCC3, MSI1, SPSB4, TRAPPC13P1, DRD2,
CRB2, TTYH1, CAMKV, MAGED4B, FGFBP3, RP11-216N14.5, TUBA1A, GDF3, MEGF10, SALL2, PAX3, ELAVL3, INA, ZIC3, MYT1, NCAN, RHBDL3, NKAIN1, STMN4, ZIC4, NEUROG1, NHLH1, GPC2, DPYSL4, MAP6,
TMSB15A, CNTN2, DPYSL5, UNCX, NKAIN4, PAX7, FZD10, LAMP5, IGLON5, ST8SIA2, MEX3A, PCBP4, SYT2, TMEM196, PCDH8, P2RX3, GRIA2, KCNH8, BEX1, ACTL6B, SOX1, CNTFR, LRRC4B, SLC6A5, PIANP,
PTF1A, POU3F3, FABP7, XKR7, GNG3, BSN, PDZD4, SLC17A6, DCC, GAP43, PTPRZ1, CHRNA4, NCAM1, GSX2, HOXB1, SDK2, CELSR2, GPR50, NEUROG2, PRDM13, LBX1, SOX21, PAX6, MAP2, ROBO3,
FBLL1, ASTN1, CFC1, WNT7A, CTNND2, FOXA2, SYP, RFX4, APLP1, APC2, OLIG3, SEPTIN3, NACAD, ASCL1, HOXC10, SORCS3, PCDHB2, PLP1, CRYGEP, CFC1B, KIF5A, PPP1R17, CRYGC, NUDT10, CRYGFP,
ARK2C, SLC7A3, CRYGD, TOX3, NES, SBK1, ELAVL4, CCDC140, SCUBE2, CHGB, SCG2, NNAT, MAGED4, SALL1, ST8SIA3, SLITRK1, ZNF423, TKTL1, RIMS3, POU4F1, AUTS2, PRSS3P2, GPR173, GAD2, KRTAP21-1,
RAB3C, MYCN, SRY, PCDHA3, RGS8, DBX2, TAFA5, HDAC6, CENPVL1, RP11-141O19.1, PNMA8A, DLK1, AC104131.1, FIMP1, CLDN6, MLLT11, MAGED2, MAGED1, CACNG4, IRX3, MARCKSL1, NHLH2, IGFBP2, TMEM185AP1, IDH2,
ARHGAP33, MAPK8IP1, RGMA, RND2, SST, NTRK2, CERS1, ARNT2, ROBO2, ATP1A3, KCNC1, WNT7B, SALL3, GPM6B, EFS, SCG3, OTP, BRSK1, CSRNP3, VSTM2L, H4C13, MGAT5B, RAB6B, PCDHB5, GAL3ST3,
FAM131B, NREP, GRP, PCDHA11, CNIH2, SLC35D3, HRH3, SV2A, NDN, SCGB1A1, MTCL3, CCDC160, SRRM4, OBSL1, SNAP25, DBX1, SMOC1, DNER, NDNF, TTBK1, PRR36, RTL5, AFF2, SYT11, TFAP2B,
CA8, RP3-403A15.5, DNALI1, ANOS1, ENO2, CER1, OR7E101P, EPHA3, HS6ST1, LRRC55, IRX5, TCEAL5, FAM219A, STOX2, MAPK8IP2, SEZ6L2, LHX5, PCDHA12, SEZ6L, MACROH2A2, KRT6A, LHX1, WASF3, PLEKHG4B, CPLX2,
RARB, DMRTC1B, SLC18A1, CPXM1, SOX14, KCNJ9, LIN28B, ZDHHC22, NAP1L3, SCAMP5, FEZ1, SP9, SLC6A8, TENT5D, NEFL, GDI1, ECEL1, FOXP4, TLCD3B, SNRPN, HILPDA, NUDT11, SPON1, DDR1, RP11-344E13.1

Transcription factor: INSM1 (INSM transcriptional repressor 1)
